# TMEM2

Organism: Homo sapiens
Source: miEAA, miRTarBase mature

microRNAs (104):
- hsa-let-7b-5p
- hsa-let-7d-5p
- hsa-miR-1202
- hsa-miR-125b-5p
- hsa-miR-1297
- hsa-miR-130a-3p
- hsa-miR-130b-3p
- hsa-miR-138-1-3p
- hsa-miR-141-5p
- hsa-miR-186-5p
- hsa-miR-187-5p
- hsa-miR-18a-5p
- hsa-miR-18b-5p
- hsa-miR-192-5p
- hsa-miR-196a-5p
- hsa-miR-198
- hsa-miR-19a-3p
- hsa-miR-19b-3p
- hsa-miR-21-5p
- hsa-miR-2113
- hsa-miR-215-5p
- hsa-miR-219a-1-3p
- hsa-miR-221-3p
- hsa-miR-222-3p
- hsa-miR-26a-5p
- hsa-miR-26b-5p
- hsa-miR-2861
- hsa-miR-301a-3p
- hsa-miR-301b-3p
- hsa-miR-302a-5p
- hsa-miR-302b-5p
- hsa-miR-302d-5p
- hsa-miR-30a-3p
- hsa-miR-3133
- hsa-miR-3155a
- hsa-miR-3155b
- hsa-miR-3160-3p
- hsa-miR-3194-5p
- hsa-miR-32-3p
- hsa-miR-331-3p
- hsa-miR-338-5p
- hsa-miR-3666
- hsa-miR-3682-5p
- hsa-miR-3691-3p
- hsa-miR-3909
- hsa-miR-3972
- hsa-miR-4295
- hsa-miR-4465
- hsa-miR-4487
- hsa-miR-4509
- hsa-miR-454-3p
- hsa-miR-4645-5p
- hsa-miR-4673
- hsa-miR-4682
- hsa-miR-4691-3p
- hsa-miR-4696
- hsa-miR-4714-3p
- hsa-miR-4715-3p
- hsa-miR-4735-3p
- hsa-miR-4742-5p
- hsa-miR-4744
- hsa-miR-4761-3p
- hsa-miR-4761-5p
- hsa-miR-4762-5p
- hsa-miR-484
- hsa-miR-495-3p
- hsa-miR-499b-5p
- hsa-miR-515-5p
- hsa-miR-519a-3p
- hsa-miR-519b-3p
- hsa-miR-519c-3p
- hsa-miR-519d-5p
- hsa-miR-519e-5p
- hsa-miR-520f-5p
- hsa-miR-548as-3p
- hsa-miR-548u
- hsa-miR-548v
- hsa-miR-551a
- hsa-miR-551b-3p
- hsa-miR-556-5p
- hsa-miR-558
- hsa-miR-5580-3p
- hsa-miR-5587-5p
- hsa-miR-5589-3p
- hsa-miR-5688
- hsa-miR-5695
- hsa-miR-5697
- hsa-miR-570-3p
- hsa-miR-571
- hsa-miR-585-5p
- hsa-miR-603
- hsa-miR-6131
- hsa-miR-617
- hsa-miR-6759-3p
- hsa-miR-6852-3p
- hsa-miR-6882-5p
- hsa-miR-7-1-3p
- hsa-miR-7-2-3p
- hsa-miR-7152-3p
- hsa-miR-7161-5p
- hsa-miR-8485
- hsa-miR-873-5p
- hsa-miR-942-5p
- hsa-miR-98-5p
